Compound: Kinome_1661
Species: Homo sapiens
Database: DSigDB
Evidence: kinase inhibitor profiling, Roche panel

Targets (3):
- AURKA (aurora kinase A): Ki 6.30957 nM
- CHEK2 (checkpoint kinase 2): Ki 3.16228 nM
- PLK4 (polo like kinase 4): Ki 10.0 nM
